Transcription factor: Ptf1a (pancreas specific transcription factor, 1a)
Species: Mus musculus
Database: TransmiR v3, ChIP-seq

Level 1: binding at a predicted promoter (94):
mmu-mir-21c mmu-mir-709 mmu-mir-1970c mmu-mir-7688 mmu-mir-7045 mmu-mir-698 mmu-mir-12194 mmu-mir-8100 mmu-mir-376b mmu-mir-1231 mmu-mir-7685 mmu-mir-376c mmu-mir-3103 mmu-mir-106b mmu-mir-1903 mmu-let-7c-2 mmu-mir-9768 mmu-mir-153 mmu-mir-1969 mmu-mir-6999 mmu-mir-695 mmu-mir-300 mmu-mir-7215 mmu-mir-1930 mmu-mir-6902
mmu-mir-128-1 mmu-mir-203 mmu-mir-2139 mmu-mir-713 mmu-mir-350 mmu-mir-6345 mmu-mir-1938 mmu-mir-7031 mmu-mir-1192 mmu-mir-7032 mmu-mir-25 mmu-mir-1894 mmu-mir-1271 mmu-mir-7671 mmu-mir-135a-2 mmu-mir-7240 mmu-mir-331 mmu-mir-93 mmu-mir-1945 mmu-mir-1901 mmu-mir-1966 mmu-mir-705 mmu-mir-667 mmu-mir-376a mmu-mir-7237
mmu-mir-3064 mmu-mir-3078 mmu-mir-33 mmu-mir-654 mmu-mir-6236 mmu-mir-26b mmu-mir-700 mmu-mir-7044 mmu-mir-1191a mmu-mir-7657 mmu-mir-5625 mmu-mir-7226 mmu-mir-3101 mmu-mir-6244 mmu-mir-28b mmu-mir-6911 mmu-mir-6374 mmu-mir-3108 mmu-mir-6954 mmu-mir-185 mmu-mir-7662 mmu-mir-139 mmu-mir-328 mmu-mir-124-1 mmu-let-7e
mmu-mir-1941 mmu-mir-12203 mmu-mir-125a mmu-mir-504 mmu-mir-5119 mmu-mir-6366 mmu-mir-12186 mmu-mir-210 mmu-mir-7001 mmu-mir-12201 mmu-mir-99b mmu-mir-101c mmu-mir-3965 mmu-mir-1942 mmu-mir-7212 mmu-mir-5624 mmu-mir-8095 mmu-let-7b mmu-mir-7085

Level 2: binding at a promoter supported by high-throughput data (49):
mmu-mir-3569 mmu-mir-7682 mmu-mir-6919 mmu-mir-7a-1 mmu-mir-6418 mmu-mir-7687 mmu-mir-375 mmu-mir-6984 mmu-mir-1b mmu-mir-5104 mmu-mir-7670 mmu-mir-7076 mmu-mir-20a mmu-mir-1843a mmu-mir-7661 mmu-mir-15b mmu-mir-18a mmu-mir-681 mmu-mir-697 mmu-mir-6994 mmu-mir-7675 mmu-mir-1951 mmu-mir-7119 mmu-mir-7071 mmu-mir-6951
mmu-mir-6996 mmu-mir-7064 mmu-mir-802 mmu-mir-6402 mmu-mir-6969 mmu-mir-19a mmu-mir-1958 mmu-mir-5622 mmu-mir-3077 mmu-mir-7024 mmu-mir-429 mmu-mir-7646 mmu-mir-7009 mmu-mir-200a mmu-mir-138-2 mmu-mir-5124a mmu-mir-200b mmu-mir-17 mmu-mir-3084-1 mmu-mir-92a-1 mmu-mir-511 mmu-mir-7019 mmu-mir-19b-1 mmu-mir-16-2
